Disease: neonatal diabetes mellitus
Species: Mus musculus
Database: Rat Genome Database disease ontology annotations
Description: A diabetes mellitus that is characterized by hyperglycemia occurring within the first 6 months of life.
Identifier: DOID:11717
Synonyms: diabetes mellitus syndrome in newborn infant; neonatal diabetes
Parent terms: is a Infant, Newborn, Diseases; is a diabetes mellitus
Child terms with annotated genes: transient neonatal diabetes mellitus (9); neonatal diabetes mellitus with congenital hypothyroidism (1); permanent neonatal diabetes mellitus (11); Developmental Delay, Epilepsy, and Neonatal Diabetes (1)
Evidence codes: IAGP association of genotype and phenotype; ISO sequence orthology

Genes annotated directly (6):
- Abcc8 (ATP-binding cassette, sub-family C member 8): ISO from ClinVar PMID:16199547
- Gck (glucokinase): ISO from ClinVar PMID:27269892
- Ins2 (insulin II): IAGP from MouseDO
- Kcnj11 (potassium inwardly rectifying channel, subfamily J, member 11): ISO from ClinVar PMID:10338089
- Pdx1 (pancreatic and duodenal homeobox 1): ISO from ClinVar PMID:25741868
- Sbds (SBDS ribosome maturation factor): ISO from ClinVar PMID:12496757

Further genes annotated to more specific terms (12):
Glis3 Hymai Ins1 Kmt2d Lig1 Plagl1 Ptf1a Slc19a2 Slc29a3 Tcf4 Th Zfp57
